Organism: Caenorhabditis elegans
Source: Alliance of Genome Resources curated wild-type expression

Genes expressed here (15):
- ahr-1 (Aryl hydrocarbon receptor protein 1): (Nematoda Life Stage, in situ reporter) PMID:15136141
- alr-1 (Homeobox ARX homolog alr-1): (Nematoda Life Stage, in situ reporter) PMID:16055504
- daf-6 (SSD domain-containing protein): (Nematoda Life Stage, in situ reporter) PMID:15935778
- hlh-29 (BHLH domain-containing protein): (Nematoda Life Stage, in situ reporter) PMID:17258327
- inx-5 (Innexin-5): (Nematoda Life Stage, in situ reporter) PMID:19621339
- lin-44 (Abnormal cell lineage protein 44): (Nematoda Life Stage, RNA in situ) PMID:21653614
- lite-1 (High-energy light unresponsive protein 1): (Nematoda Life Stage, in situ reporter) PMID:25640076
- mab-31 (Male abnormal protein mab-31): (Nematoda Life Stage, in situ reporter) PMID:20687916
- pnc-1 (nicotinamidase): (Nematoda Life Stage, in situ reporter) PMID:24753121
- ser-3 (G-protein coupled receptors family 1 profile domain-containing protein): (Nematoda Life Stage, in situ reporter) PMID:17021164
- trak-1 (HAP1 N-terminal domain-containing protein): (Nematoda Life Stage, in situ reporter) PMID:18592415
- unc-53 (Adapter protein unc-53;Calponin-homology (CH) domain-containing protein): (Nematoda Life Stage, in situ reporter) PMID:12091307
- unc-73 (CRAL-TRIO domain-containing protein;DH domain-containing protein;Rho guanine nucleotide exchange factor 26;Triple functional domain protein): (Nematoda Life Stage, in situ reporter) PMID:9529254
- wrt-5 (Warthog protein 5): (Nematoda Life Stage, in situ reporter) PMID:10523520
- ztf-16 (Zinc finger protein ztf-16): (Nematoda Life Stage, in situ reporter) PMID:22298710

Structure: PHso1R
Post-embryonic cell of pedigree TR.paa. phasmid sockets.
Identifier: WBbt:0004110
Synonyms: TR.paa
Parent terms: is a post-embryonic cell; is a phasmid socket cell; part of phasmid right sensillum; part of lumbar ganglion right
